familial focal epilepsy with variable foci 1
Mus musculus, Alliance of Genome Resources disease annotations

A familial focal epilepsy with variable foci that is characterized by focal seizures arising from different cortical regions in different family members and that has material basis in heterozygous mutation in the DEPDC5 gene on chromosome 22q12.

Identifier: DOID:0081421
Synonyms: FFEVF1; partial epilepsy with variable foci
Parent terms: is a familial focal epilepsy with variable foci
Evidence codes: IEA electronic annotation

Associated genes (1):
- Depdc5 (DEP domain containing 5): implicated via orthology, IEA based on DEPDC5 (Hsa), Iml1 (Dme)
